Organism: Xenopus tropicalis
Source: Gene Ontology annotations
Aspect: molecular function
Evidence codes: IBA biological aspect of ancestor; IEA electronic annotation

Genes annotated directly (2):
- fnta: enables, IEA | contributes to, IBA
- fntb: enables, IEA | contributes to, IBA

GO term: protein farnesyltransferase activity
Catalysis of the reaction: L-cysteinyl-[protein] + (2E,6E)-farnesyl diphosphate = S-(2E,6E)-farnesyl-L-cysteinyl-[protein] + diphosphate.
Identifier: GO:0004660
Synonyms: protein-cysteine farnesyltransferase activity
Parent terms: is a protein prenyltransferase activity
